Orc2 (Origin recognition complex subunit 2) (part 1 of 2)
Drosophila melanogaster, GTRD 18.06

Method: at least one ChIP-seq meta-cluster of the factor in the promoter, -1000 to +100 bp from the transcription start site

Bound genes (5918):
128up, 14-3-3epsilon, 14-3-3zeta, 4E-T, 5-HT2A, a, a6, AANATL2, AANATL7, Aatf, aay, ab, Abcd1, Abcd3, Abl, Abp1, abs, Ac13E, Ac76E, Ac78C, Acadvl, Acat2, Acbp1, Acbp2, ACC,
AcCoAS, Ace, Ack-like, Acox3, Acox57D-d, acs, Acsl, Act42A, Act5C, Actbeta, Actn, Actn3, ACXD, Acyp2, Ada, Ada2a, Ada2b, Ada3, Adar, Adck1, Adck5, Adgf-A, Adgf-A2, AdipoR, Adk2,
Adk3, adp, Adsl, Adss, Ae2, Aef1, Afg3l2, Afti, AGBE, ago, AGO1, Agpat1, Agpat2, Agpat3, Agpat4, agt, Ahcy, AhcyL1, AIF, AIMP1, Ak1, Ak2, Ak6, Akap200, akirin,
Akr1B, Akt, AlaRS-m, Alas, alc, Ald1, Aldh-III, Aldh7A1, Alg-2, Alg1, Alg11, Alg13, Alg2, Alg3, Alg9, Alh, alien, ALiX, AlkB, Alp1, Alp12, alph, alpha-Cat, alpha-Catr, alpha-Est1,
alpha-Est10, alpha-Est2, alpha-Est3, alpha-Est7, alpha-Est9, alpha-Man-Ia, alpha-Man-Ib, alpha-Man-IIb, alpha-Spec, alpha4GT1, alphaCOP, alphaSnap, alphaTub84B, Alr, Als2, alt, AMPdeam, Amph, Amun, ana2, ana3, anchor, angel, Ank2, Ankle2,
anne, anox, AnxB10, AnxB11, AnxB9, aop, aos, AOX3, ap, AP-1-2beta, AP-1gamma, AP-1sigma, AP-2alpha, AP-2mu, Apc, ApepP, aph-1, aPKC, apolpp, app, Appl, Aprt, Aps, apt, Apt1,
Aptx, AQP, ara, aralar1, Arc1, Arc2, Arc42, Arf1, ArfGAP3, Arfip, Arfrp1, Argk1, Argp, ArgRS-m, ari-1, ari-2, Arl2, Arl4, Arl6IP1, Arl8, arm, armi, Arms, Arp1, Arp3,
Arp5, Arp53D, Arpc1, Arpc2, Arpc4, arr, Ars2, Art1, Art4, Art7, Arts, aru, arx, Asap, Asator, Asciz, asf1, ash1, ash2, asl, AsnRS, AsnS, Asph, ASPP, aspr,
AspRS, AspRS-m, asRNA:CR11538, asRNA:CR17025, asRNA:CR42547, asRNA:CR42871, asRNA:CR43243, asRNA:CR43257, asRNA:CR43425, asRNA:CR43426, asRNA:CR43466, asRNA:CR43467, asRNA:CR43470, asRNA:CR43478, asRNA:CR43481, asRNA:CR43609, asRNA:CR43629, asRNA:CR43723, asRNA:CR43833, asRNA:CR43889, asRNA:CR43898, asRNA:CR43933, asRNA:CR43936, asRNA:CR43957, asRNA:CR43964,
asRNA:CR44019, asRNA:CR44031, asRNA:CR44169, asRNA:CR44293, asRNA:CR44340, asRNA:CR44367, asRNA:CR44368, asRNA:CR44375, asRNA:CR44386, asRNA:CR44390, asRNA:CR44429, asRNA:CR44431, asRNA:CR44653, asRNA:CR44840, asRNA:CR44866, asRNA:CR44962, asRNA:CR44969, asRNA:CR44972, asRNA:CR44982, asRNA:CR44987, asRNA:CR44989, asRNA:CR44990, asRNA:CR44996, asRNA:CR45007, asRNA:CR45008,
asRNA:CR45009, asRNA:CR45028, asRNA:CR45108, asRNA:CR45134, asRNA:CR45135, asRNA:CR45136, asRNA:CR45139, asRNA:CR45142, asRNA:CR45143, asRNA:CR45163, asRNA:CR45175, asRNA:CR45305, asRNA:CR45341, asRNA:CR45342, asRNA:CR45384, asRNA:CR45396, asRNA:CR45479, asRNA:CR45525, asRNA:CR45612, asRNA:CR45623, asRNA:CR45714, asRNA:CR45800, asRNA:CR45804, asRNA:CR45828, asRNA:CR45865,
asRNA:CR45868, asRNA:CR45874, asRNA:CR45891, asRNA:CR45895, asRNA:CR45924, asRNA:CR45925, asRNA:CR45928, asRNA:CR45929, asRNA:CR45970, asRNA:CR46005, asRNA:CR46044, asRNA:CR46045, asRNA:CR46070, asRNA:CR46071, asRNA:CR46082, asRNA:CR46093, asRNA:CR46255, asRNA:CR46262, asRNA:CR46263, ast, AstA-R1, AstC, asun, Asx, Atat,
Atet, Atf3, Atg1, Atg13, Atg16, Atg18a, Atg18b, Atg2, Atg3, Atg4b, Atg5, Atg8a, Atg8b, atl, atms, atos, Atox1, ATP6AP2, ATP8A, ATP8B, Atpalpha, ATPCL, ATPsynB, ATPsynbeta, ATPsynC,
ATPsynCF6, ATPsynD, ATPsynE, ATPsynF, ATPsynG, ATPsyngamma, ATPsynO, Atu, Atx2, Atxn7, aurA, aurB, aus, aux, ave, awd, Axn, Axs, Axud1, B4, B52, bab2, babo, Bacc, baf,
bai, Baldspot, ball, bam, Bap55, Bap60, barc, bark, baz, bbc, bbg, BBIP1, BBS1, bbx, BCAS2, Bcat, bcd, BCL7-like, bcn92, Bdbt, bdg, bdwf, be, beag, beat-IIIc,
bel, Bem46, ben, Best1, Best2, Bet1, Bet3, Bet5, beta'COP, beta-Man, beta-PheRS, beta-Spec, betaCOP, betaggt-I, betaGlu, betaTub56D, Bhmt, bi, bib, bic, BicD, Bicra, bif, bigmax, Bin1,
bin3, bip1, bisc, Bka, Blm, Blos4, blot, blp, blw, Bmcp, bmm, BNIP3, bnl, boca, bocks, BOD1, Boh2, boi, bol, bon, bonsai, Boot, bora, BORCS6, BORCS7,
bou, bowl, brat, Brca2, Brd8, Bre1, brk, Brms1, Brr2, bru2, Bruce, brun, brv3, BRWD3, brwl, bs, bsd, Bsg, bsk, BTBD9, BtbVII, btd, BthD, Btk, Btnd,
btsz, btz, Bub1, Bub3, Buffy, bug, Bug22, BuGZ, bun, bur, bves, bwa, Bx, Bx42, by, bys, c(2)M, c(3)G, c11.1, c12.1, c12.2, C1GalTA, C3G, ca, CaBP1,
cact, cad, Cad86C, Cad87A, Cad88C, Cad99C, Cadps, Caf1-105, Caf1-180, Caf1-55, CAH3, CAH8, CAHbeta, cal1, CalpA, CalpB, Calr, caly, Cam, CaMKII, Camp, cana, CanB2, CAP, Cap-D2,
Cap-G, Cap-H2, Caper, Capr, caps, capt, car, CASK, casp, Cat, cathD, caup, cav, caz, Cbl, Cbp20, Cbs, cbt, CCAP-R, Ccdc114, CCDC53, Ccdc85, CCKLR-17D3, CCT2, CCT4,
CCT5, CCT7, CCT8, Ccz1, CD98hc, CDase, Cdc14, Cdc27, Cdc37, Cdc42, Cdc45, Cdc5, Cdc50, Cdc6, Cdc7, Cdep, CdGAPr, cdi, Cdk12, Cdk2, CDK2AP1, Cdk4, Cdk5, Cdk7, Cdk9,
cdm, Cds, ced-6, Cen, CenB1A, CenG1A, Cep135, Cerk, cert, cerv, Cf2, Cftr, cg, CG10011, CG10026, CG10038, CG10053, CG10055, CG10077, CG10098, CG10126, CG10137, CG10139, CG10151, CG10171,
CG10175, CG10184, CG10195, CG10209, CG10214, CG10232, CG10237, CG10254, CG10283, CG10286, CG10311, CG10321, CG10332, CG10336, CG10338, CG10343, CG10344, CG10348, CG10353, CG10359, CG10365, CG10375, CG10376, CG10383, CG10395,
CG10405, CG10413, CG10417, CG10431, CG10433, CG10435, CG10444, CG10445, CG10462, CG10465, CG10466, CG10512, CG10516, CG10527, CG10543, CG10555, CG10561, CG10565, CG10581, CG10600, CG10602, CG10621, CG10631, CG10646, CG10650,
CG10657, CG10660, CG10663, CG10674, CG10731, CG10737, CG10738, CG1074, CG10747, CG10803, CG10859, CG10863, CG10864, CG10874, CG10877, CG10898, CG10903, CG10914, CG1092, CG10939, CG10947, CG10948, CG10949, CG10959, CG10962,
CG10973, CG10984, CG11007, CG1103, CG11030, CG11034, CG11035, CG1105, CG11050, CG11052, CG11076, CG11089, CG11109, CG11122, CG11127, CG11141, CG11151, CG11180, CG11241, CG11247, CG11248, CG11257, CG11267, CG11275, CG11309,
CG11333, CG11334, CG11353, CG11357, CG11360, CG11362, CG11367, CG11396, CG11406, CG11414, CG11417, CG1142, CG11426, CG11436, CG11444, CG11454, CG11456, CG1146, CG11474, CG11523, CG11537, CG11563, CG11583, CG11590, CG11596,
CG11597, CG11601, CG11617, CG11638, CG11655, CG11658, CG11686, CG11699, CG11700, CG11714, CG1172, CG11723, CG11737, CG11755, CG11777, CG11779, CG11786, CG11788, CG11790, CG11791, CG11808, CG11815, CG11825, CG11839, CG11857,
CG11882, CG11883, CG11885, CG11893, CG11899, CG11906, CG11920, CG11927, CG11964, CG11970, CG11975, CG11980, CG11983, CG12010, CG12016, CG12024, CG12025, CG12054, CG12065, CG12075, CG12081, CG12091, CG12093, CG12096, CG12112,
CG12118, CG12121, CG12123, CG12128, CG12134, CG12159, CG12171, CG12194, CG12206, CG12213, CG12219, CG12224, CG12236, CG12237, CG12290, CG12299, CG12310, CG12325, CG1233, CG12343, CG1236, CG12375, CG12384, CG12391, CG12402,
CG12520, CG12541, CG12560, CG12617, CG12643, CG1265, CG12659, CG12698, CG12713, CG12715, CG12730, CG12744, CG1275, CG12769, CG12811, CG12818, CG12848, CG12849, CG12851, CG12863, CG12868, CG12877, CG12895, CG12896, CG12909,
CG12929, CG12935, CG12948, CG12974, CG12986, CG12991, CG13001, CG13004, CG13014, CG13026, CG13032, CG1307, CG13077, CG13084, CG13085, CG13086, CG13088, CG1309, CG13096, CG13101, CG13123, CG13124, CG1316, CG13177, CG13185,
CG13192, CG13204, CG13220, CG13252, CG13284, CG13319, CG13326, CG13334, CG13339, CG13344, CG13377, CG13380, CG13384, CG13392, CG13398, CG13430, CG1344, CG13445, CG13484, CG13501, CG13506, CG13510, CG13511, CG13516, CG13531,
CG1354, CG13551, CG13560, CG13585, CG1360, CG13603, CG13605, CG13609, CG13625, CG13630, CG13631, CG13658, CG13667, CG13671, CG13689, CG13690, CG13692, CG13698, CG1371, CG13751, CG13775, CG13784, CG13806, CG13807, CG13868,
CG13887, CG13893, CG13896, CG13901, CG13912, CG13917, CG13919, CG13949, CG13955, CG13970, CG13982, CG13994, CG14036, CG14043, CG14079, CG14085, CG14100, CG14104, CG14118, CG14130, CG14131, CG14135, CG1416, CG14182, CG14186,
CG14194, CG14200, CG14207, CG14223, CG14230, CG14232, CG14244, CG14253, CG14270, CG14286, CG14292, CG14312, CG14314, CG14322, CG14339, CG1440, CG14408, CG14411, CG14414, CG14435, CG14440, CG14441, CG14450, CG14464, CG14478,
CG14480, CG14545, CG14589, CG14609, CG14610, CG14613, CG14621, CG1463, CG14630, CG14636, CG14641, CG14647, CG14650, CG14657, CG14710, CG14722, CG14757, CG14762, CG14764, CG14767, CG14777, CG14778, CG14795, CG14810, CG14818,
CG1486, CG14860, CG14864, CG14879, CG14883, CG14903, CG1492, CG14933, CG14965, CG14966, CG14968, CG14969, CG14971, CG14982, CG14985, CG14990, CG14995, CG15011, CG15012, CG15019, CG15025, CG15027, CG15082, CG15083, CG15093,
CG15096, CG15097, CG15098, CG15099, CG15111, CG15118, CG15120, CG1513, CG15141, CG15160, CG15172, CG15199, CG15202, CG15208, CG15210, CG15211, CG15239, CG15279, CG15312, CG1532, CG15356, CG15362, CG15365, CG15386, CG15387,
CG15390, CG1542, CG15435, CG1544, CG15443, CG15445, CG15465, CG15482, CG15514, CG15528, CG15533, CG15561, CG15601, CG15611, CG15706, CG1571, CG15715, CG15717, CG1572, CG15743, CG15747, CG1575, CG15771, CG1578, CG15784,
CG15814, CG1582, CG15822, CG15861, CG15877, CG15890, CG15891, CG15912, CG15930, CG1607, CG1620, CG1622, CG1637, CG1640, CG1648, CG1663, CG16700, CG1671, CG16711, CG16717, CG16719, CG16721, CG1677, CG16787, CG16798,
CG16799, CG16868, CG16896, CG16903, CG16935, CG16953, CG16972, CG16974, CG16985, CG16986, CG16989, CG17002, CG17019, CG17026, CG1703, CG17036, CG17078, CG17111, CG17121, CG17124, CG17127, CG17141, CG17162, CG17186, CG17202,
CG17219, CG17233, CG17260, CG17270, CG17271, CG17292, CG17327, CG17328, CG17364, CG1737, CG17385, CG17486, CG17490, CG17493, CG1750, CG17508, CG17528, CG17544, CG17568, CG17574, CG17597, CG17598, CG17600, CG17625, CG17636,
CG1764, CG17646, CG17648, CG17660, CG17681, CG17683, CG17712, CG17721, CG17734, CG17746, CG17754, CG17778, CG17786, CG17816, CG17834, CG17841, CG1785, CG17855, CG17883, CG17896, CG17919, CG17928, CG17985, CG18011, CG18048,
CG1806, CG18081, CG1812, CG18135, CG18213, CG1824, CG18273, CG18343, CG18418, CG18428, CG1847, CG18507, CG18508, CG18528, CG18547, CG18549, CG18581, CG18622, CG18659, CG18661, CG18662, CG18749, CG18766, CG18809, CG18870,
CG1888, CG1907, CG1910, CG1927, CG1943, CG1965, CG1998, CG2003, CG2004, CG2006, CG2017, CG2059, CG2082, CG2100, CG2116, CG2126, CG2147, CG2182, CG2186, CG2201, CG2211, CG2218, CG2224, CG2225, CG2246,
CG2260, CG2310, CG2321, CG2519, CG2611, CG2614, CG2617, CG2641, CG2656, CG2691, CG2701, CG2712, CG2747, CG2765, CG2767, CG2790, CG2811, CG2812, CG2818, CG2841, CG2852, CG2865, CG2875, CG2887, CG2889,
CG2906, CG2909, CG2921, CG2924, CG2931, CG2938, CG2972, CG2975, CG2991, CG2993, CG30010, CG30015, CG30020, CG30022, CG3008, CG30089, CG3009, CG30096, CG30099, CG30105, CG30116, CG30120, CG30122, CG30156, CG30159,
CG30197, CG3021, CG30269, CG30273, CG30289, CG30291, CG3032, CG30349, CG30357, CG3036, CG30379, CG3038, CG30380, CG30394, CG3040, CG30414, CG30423, CG30427, CG30428, CG3045, CG30466, CG30467, CG30491, CG30496, CG3061,
CG3085, CG3091, CG31021, CG31038, CG3104, CG31041, CG31064, CG3107, CG31075, CG31076, CG31098, CG31100, CG31109, CG31122, CG31125, CG31141, CG31145, CG31176, CG31183, CG31211, CG31223, CG31224, CG31278, CG31279, CG31301,
CG31323, CG31337, CG31344, CG31365, CG31370, CG31381, CG31431, CG31436, CG31457, CG31493, CG31510, CG31516, CG31522, CG31523, CG31548, CG31550, CG3156, CG31612, CG31626, CG3163, CG31633, CG31635, CG31637, CG31643, CG3165,
CG31650, CG31674, CG31676, CG31678, CG3168, CG31688, CG31689, CG31698, CG31704, CG31705, CG31710, CG31715, CG31717, CG31729, CG31743, CG31751, CG31759, CG31776, CG31777, CG31789, CG31798, CG31800, CG31808, CG31809, CG31810,
CG31875, CG31886, CG31915, CG31928, CG31955, CG31957, CG31974, CG3198, CG31998, CG32017, CG32022, CG32032, CG32066, CG32075, CG32100, CG32137, CG32161, CG32176, CG32221, CG3223, CG3224, CG32243, CG3226, CG32262, CG32263,
CG32264, CG32269, CG32270, CG32276, CG32280, CG32313, CG32365, CG32369, CG32407, CG32409, CG32425, CG32436, CG32452, CG32473, CG32485, CG32486, CG32512, CG3253, CG32533, CG32547, CG32576, CG32579, CG32638, CG32647, CG32679,
CG32700, CG32762, CG32767, CG3277, CG32772, CG3281, CG32813, CG32814, CG32832, CG32982, CG33017, CG3308, CG33090, CG33095, CG33096, CG33107, CG33111, CG33116, CG33144, CG33155, CG33158, CG33169, CG33170, CG33177, CG33217,
CG33228, CG33229, CG33272, CG33298, CG33303, CG33331, CG33332, CG3335, CG3337, CG33453, CG33465, CG33474, CG33523, CG3358, CG33635, CG33672, CG33679, CG33695, CG33722, CG33725, CG3376, CG3386, CG33932, CG33941, CG33947,
CG33981, CG33995, CG34001, CG34005, CG34015, CG34021, CG34033, CG34054, CG3407, CG3408, CG34126, CG34132, CG34133, CG34136, CG34140, CG34150, CG34164, CG34199, CG3420, CG34200, CG34203, CG34253, CG34279, CG34280, CG34288,
CG34290, CG34299, CG3430, CG34308, CG34310, CG34313, CG3434, CG34345, CG34347, CG34355, CG34376, CG34396, CG34398, CG34409, CG3500, CG3520, CG3527, CG3529, CG3534, CG3548, CG3556, CG3558, CG3566, CG3594, CG3603,
CG3609, CG3618, CG3625, CG3626, CG3631, CG3632, CG3634, CG3638, CG3651, CG3652, CG3655, CG3662, CG3698, CG3702, CG3719, CG3726, CG3735, CG3744, CG3760, CG3764, CG3770, CG3776, CG3777, CG3788, CG3803,
CG3808, CG3815, CG3829, CG3847, CG3860, CG3862, CG3894, CG3902, CG3907, CG3909, CG3918, CG3919, CG3939, CG3961, CG40045, CG4020, CG4022, CG40228, CG4036, CG4041, CG4042, CG4049, CG4069, CG4074, CG4080,
CG4098, CG4101, CG41099, CG41128, CG4119, CG4151, CG4174, CG4186, CG4199, CG4210, CG42232, CG42238, CG42239, CG42240, CG42245, CG42258, CG42260, CG42268, CG42271, CG4230, CG42306, CG42307, CG42327, CG42331, CG42340,
CG42353, CG42360, CG42361, CG42362, CG42363, CG42371, CG42379, CG4238, CG42380, CG42381, CG42382, CG4239, CG42394, CG42445, CG42460, CG42486, CG42488, CG42489, CG42496, CG42497, CG42507, CG42516, CG42518, CG42524, CG42535,
CG42536, CG42542, CG42553, CG42556, CG42561, CG42564, CG42565, CG42568, CG42613, CG42637, CG42663, CG4267, CG42671, CG42673, CG42674, CG42675, CG42676, CG42680, CG4269, CG42694, CG42699, CG42709, CG42724, CG42748, CG42750,
CG4278, CG42788, CG42806, CG42810, CG42813, CG4282, CG42832, CG42837, CG42847, CG4286, CG4291, CG4293, CG4294, CG4297, CG43051, CG43062, CG43072, CG43083, CG43102, CG43103, CG43107, CG43110, CG43121, CG4313, CG43139,
CG43163, CG4318, CG43191, CG43229, CG43293, CG4332, CG43324, CG43325, CG43326, CG43345, CG43346, CG43367, CG4360, CG4364, CG43658, CG43679, CG43736, CG43739, CG43759, CG43783, CG43861, CG43886, CG43954, CG44000, CG44001,
CG44004, CG44006, CG44008, CG4404, CG44040, CG44088, CG44098, CG44194, CG44249, CG44286, CG44325, CG4452, CG44532, CG4456, CG44774, CG44838, CG4496, CG4502, CG45049, CG45069, CG45081, CG45085, CG45086, CG45087, CG45088,
CG45092, CG45100, CG45101, CG4511, CG45116, CG45218, CG4554, CG45544, CG4592, CG4593, CG4596, CG4598, CG4607, CG4611, CG4612, CG4617, CG4627, CG4629, CG46306, CG46309, CG46310, CG46311, CG46312, CG46314, CG46315,
CG46319, CG46321, CG46339, CG4645, CG4658, CG4678, CG4707, CG4730, CG4733, CG4751, CG4768, CG4789, CG4806, CG4820, CG4822, CG4839, CG4853, CG4860, CG4884, CG4896, CG4927, CG4928, CG4942, CG4949, CG4951,
CG4970, CG4975, CG4984, CG4991, CG4995, CG5001, CG5003, CG5004, CG5021, CG5026, CG5033, CG5039, CG5043, CG5056, CG5068, CG5087, CG5098, CG5112, CG5114, CG5116, CG5126, CG5131, CG5149, CG5151, CG5167,
CG5174, CG5180, CG5191, CG5196, CG5199, CG5214, CG5235, CG5250, CG5254, CG5273, CG5276, CG5290, CG5292, CG5335, CG5339, CG5346, CG5355, CG5359, CG5381, CG5382, CG5439, CG5445, CG5447, CG5455, CG5478,
CG5500, CG5504, CG5510, CG5516, CG5521, CG5532, CG5541, CG5555, CG5569, CG5646, CG5653, CG5674, CG5676, CG5707, CG5708, CG5715, CG5721, CG5726, CG5742, CG5746, CG5757, CG5758, CG5767, CG5776, CG5787,
CG5793, CG5800, CG5805, CG5815, CG5823, CG5828, CG5835, CG5846, CG5853, CG5877, CG5885, CG5886, CG5888, CG5902, CG5913, CG5916, CG5934, CG5946, CG5953, CG5961, CG5973, CG5986, CG5989, CG6005, CG6006,
CG6023, CG6040, CG6051, CG6073, CG6094, CG6106, CG6153, CG6178, CG6191, CG6195, CG6225, CG6230, CG6231, CG6254, CG6276, CG6282, CG6287, CG6293, CG6294, CG6299, CG6310, CG6325, CG6330, CG6333, CG6340,
CG6345, CG6357, CG6409, CG6418, CG6420, CG6424, CG6454, CG6465, CG6470, CG6479, CG6511, CG6550, CG6567, CG6574, CG6583, CG6602, CG6607, CG6621, CG6650, CG6654, CG6656, CG6659, CG6664, CG6685, CG6689,
CG6693, CG6695, CG6700, CG6701, CG6707, CG6712, CG6724, CG6729, CG6761, CG6766, CG6785, CG6788, CG6791, CG6805, CG6833, CG6836, CG6843, CG6891, CG6923, CG6928, CG6937, CG6951, CG6959, CG6961, CG6966,
CG6983, CG6984, CG7011, CG7029, CG7044, CG7059, CG7065, CG7099, CG7101, CG7110, CG7115, CG7120, CG7130, CG7139, CG7148, CG7149, CG7156, CG7166, CG7168, CG7208, CG7215, CG7218, CG7220, CG7227, CG7231,
CG7239, CG7255, CG7272, CG7275, CG7322, CG7326, CG7369, CG7370, CG7379, CG7382, CG7386, CG7394, CG7402, CG7408, CG7430, CG7457, CG7458, CG7460, CG7484, CG7506, CG7512, CG7518, CG7523, CG7530, CG7536,
CG7544, CG7564, CG7565, CG7579, CG7582, CG7606, CG7627, CG7632, CG7639, CG7650, CG7655, CG7656, CG7668, CG7692, CG7694, CG7702, CG7706, CG7707, CG7728, CG7737, CG7739, CG7744, CG7745, CG7772, CG7785,
CG7806, CG7810, CG7824, CG7872, CG7878, CG7879, CG7889, CG7914, CG7920, CG7943, CG7966, CG7970, CG7974, CG7985, CG7987, CG7991, CG7997, CG8001, CG8003, CG8008, CG8010, CG8026, CG8031, CG8032, CG8034,
CG8036, CG8043, CG8060, CG8064, CG8066, CG8089, CG8093, CG8128, CG8132, CG8135, CG8173, CG8176, CG8180, CG8187, CG8191, CG8195, CG8202, CG8204, CG8230, CG8243, CG8249, CG8272, CG8281, CG8289, CG8298,
CG8300, CG8306, CG8312, CG8321, CG8323, CG8353, CG8360, CG8366, CG8372, CG8389, CG8401, CG8414, CG8419, CG8441, CG8460, CG8468, CG8475, CG8478, CG8500, CG8516, CG8520, CG8526, CG8531, CG8547, CG8569,
CG8611, CG8613, CG8617, CG8635, CG8642, CG8668, CG8671, CG8673, CG8675, CG8677, CG8726, CG8728, CG8765, CG8768, CG8778, CG8788, CG8814, CG8818, CG8834, CG8837, CG8841, CG8858, CG8861, CG8892, CG8908,
CG8915, CG8924, CG8925, CG8929, CG8939, CG8950, CG9003, CG9004, CG9008, CG9018, CG9040, CG9062, CG9067, CG9107, CG9114, CG9117, CG9119, CG9132, CG9154, CG9166, CG9171, CG9175, CG9205, CG9231, CG9257,
CG9281, CG9300, CG9302, CG9304, CG9328, CG9330, CG9331, CG9338, CG9344, CG9346, CG9356, CG9393, CG9399, CG9406, CG9426, CG9436, CG9444, CG9485, CG9515, CG9536, CG9547, CG9577, CG9586, CG9588, CG9609,
CG9626, CG9630, CG9636, CG9641, CG9643, CG9646, CG9663, CG9667, CG9674, CG9705, CG9706, CG9727, CG9737, CG9743, CG9752, CG9775, CG9776, CG9784, CG9795, CG9801, CG9815, CG9849, CG9853, CG9864, CG9875,
CG9896, CG9902, CG9915, CG9917, CG9920, CG9921, CG9932, CG9945, CG9948, CG9951, CG9981, CG9986, CG9988, CG9992, chb, Chc, Chchd2, Chchd3, Chd1, Chd64, CheA56a, CheB38c, CheB42c, CheB93b, cher,
CHES-1-like, Chi, chic, chico, chif, chinmo, chk, CHKov1, chm, Chmp1, CHMP2B, chn, CHOp24, Chpf, Chrac-14, Chrac-16, chrb, Chro, Chsy, Cht2, ci, CIAPIN1, cib, cic, cin,
cindr, Cip4, Cipc, Cirl, Cisd2, Ciz1, ck, Cka, CkIalpha, CkIIalpha-i1, CkIIbeta, ckn, Cks30A, Cks85A, cl, Claspin, Clbn, Clc, ClC-b, ClC-c, Clic, CLIP-190, Cln3, Cln7, ClpP,
ClpX, clu, cmb, cmet, Cmpk, cn, cN-IIIB, Cnb, CNBP, cnc, cni, cnn, cno, Cnot4, CNT2, Cnx99A, Coa7, Coa8, Col4a1, cold, colt, comm, comm2, comm3, Cont,
conv, Coop, Coq2, Coq4, Coq7, Coq9, cora, corn, coro, Cortactin, corto, cos, COX4, COX5A, COX5B, COX6B, COX7A, COX7AL2, COX7C, COX8, cpa, cpb, Cpes, cpo, Cpr,
Cpr51A, Cpr62Ba, Cpsf160, Cpsf6, Cpsf73, CR10102, CR15345, CR18217, CR33221, CR33222, CR33294, CR43142, CR43158, CR43240, CR43670, CR44003, CR44383, CR45716, Crag, CRAT, crb, crc, CrebA, CrebB, Creld,
Crk, crm, croc, crok, crol, CROT, crp, crq, Crtc, cry, Cse1, Csk, CSN3, CSN4, CSN5, CSN6, CSN8, Csp, CstF50, CstF64, csul, csw, ct, cta, CtBP,
CTCF, Cth, CtIP, Ctl1, Ctl2, Ctns, ctp, Ctr1A, Ctr9, ctrip, CtsK1, CtsL1, CtsL4, Ctu2, cu, Cubn2, cuff, Cul1, Cul2, Cul4, Cul5, cv-2, cv-c, cv-d, cwo,
cyc, CycA, CycB, CycB3, CycC, CycD, CycE, CycG, CycH, CycT, CycY, Cyfip, Cyp1, Cyp12c1, Cyp12e1, cyp33, Cyp40, Cyp4d2, Cyp4d20, Cyp4e2, Cyp6a16, Cyp6a20, Cyp6a22, Cyp6a9, Cyp6d2,
Cyp6v1, Cyp9c1, Cyp9f2, cype, Cypl, cyr, Cys, CysRS, cyst, Cyt-b5, Cyt-b5-r, Cyt-c-p, D, D1, D12, D19A, D19B, D2hgdh, da, DAAM, Daao1, Dab, dac, dachs, Dad,
Dad1, daed, dah, dally, dap, Dap160, dar1, Dark, daw, Daxx, dbe, dbo, Dbp80, dbr, dco, Dcp-1, DCP1, DCP2, Dcps, Dcr-2, DCTN2-p50, DCTN3-p24, DCTN5-p25, DCTN6-p27, Dd,
Deaf1, Debcl, DEF8, Dek, deltaCOP, Den1, Der-1, Der-2, Desat1, Df31, Dfd, Dg, Dgk, Dgkepsilon, dgo, dgrn, dgt1, dgt2, dgt3, dgt6, Dh44, Dh44-R2, Dhc36C, Dhc64C, dhd,
Dhdds, Dhpr, Dhps, Dhx15, dia, Diap1, Diap2, Dic1, didum, Diedel, Dif, dikar, Dim1, Dip-C, DIP-epsilon, DIP1, DIP2, Dis3, disco, disco-r, dl, dlg1, Dlg5, Dlic, Dlip3,
Dll, dlp, dlt, dmGlut, dmpd, dmrt93B, dmt, Dmtn, DnaJ-1, DnaJ-60, DnaJ-H, DNAlig1, dnc, dnk, dnr1, dnt, Doa, dob, dock, dod, Dok, Dolk, dom, dome, dor,
Dora, dos, Dp, Dp1, dpa, DPCoAC, Dph1, Dph2, Dph4, Dpit47, Dpm1, Dpm2, Dpm3, dpp, dpr1, dpr19, Dr, Drak, Drat, dre4, Dredd, Dref, Drep1, Drep2, Drep4,
Drice, Drip, drk, drl, drm, drn, Droj2, Dronc, drongo, drosha, Drp1, drpr, Drsl6, Dscam1, dsd, Dsp1, dsx, Dtg, dtn, Duba, DUBAI, dup, Dup99B, Dus1, dve,
dwg, dx, Dyb, Dyrk2, Dyrk3, Dyro, Dys, E(bx), E(Pc), e(r), E(spl)m3-HLH, E(spl)mbeta-HLH, E(var)3-9, e(y)3, E23, E2f1, E2f2, E5, Eaf, Eaf6, ear, eas, east, ebd1, ebd2,
ebi, ec, ecd, Echs1, eco, EcR, ed, Edc3, Edem1, edl, EDTP, eEF1alpha1, eEF1beta, eEF1delta, eEF1gamma, eEF2, eEF5, Efa6, eff, Efr, Egfr, egg, egh, egl, Eglp1,
Eglp4, Eh, Ehbp1, eIF1, eIF1A, eIF2A, eIF2alpha, eIF2Balpha, eIF2Bbeta, eIF2Bdelta, eIF2Bepsilon, eIF2beta, eIF3a, eIF3b, eIF3d1, eIF3e, eIF3f1, eIF3i, eIF3j, eIF3k, eIF3m, eIF4A, eIF4B, eIF4E1, eIF4EHP,
eIF4G2, eIF4H1, eIF5, eIF5B, eIF6, Eig71Ee, Eip63E, Eip63F-1, Eip74EF, Eip75B, Eip78C, elav, elB, elm, EloA, EloB, EloC, Elp1, Elp2, Elp3, Elp5, Elp6, ema, emb, emc,
EMC1, EMC10, EMC2A, EMC2B, EMC4, EMC5, EMC6, EMC7, emp, EMRE, en, ena, enc, EndoA, EndoGI, endos, Eno, enok, Enoph, Ent1, Eo, Epg5, Epp, epsilonCOP, Ercc1,
eRF1, eRF3, Ero1L, ERp44, ERp60, ERR, esc, escl, esn, Esyt2, ETHR, Ets21C, Ets96B, Ets97D, Evi5, ewg, ex, exd, Exn, Exo84, exu, ey, eya, eyg, fab1,
fabp, faf, Faf2, fal, FAM21, Fam92, Fancd2, Fancm, fand, Fas1, Fas2, Fas3, FASN1, Fatp1, Fatp2, Fatp3, fax, FBgn0001974, FBgn0003328, FBgn0003888, FBgn0004364, FBgn0010812, FBgn0014002, FBgn0015393, FBgn0019643,
FBgn0021818, FBgn0025683, FBgn0025687, FBgn0026370, FBgn0027341, FBgn0027885, FBgn0028336, FBgn0028974, FBgn0028993, FBgn0029899, FBgn0030170, FBgn0031821, FBgn0031842, FBgn0033075, FBgn0033356, FBgn0033465, FBgn0035416, FBgn0035707, FBgn0035987, FBgn0036125, FBgn0036660, FBgn0036998, FBgn0036999, FBgn0037010, FBgn0037636,
FBgn0038035, FBgn0038341, FBgn0038421, FBgn0039177, FBgn0040237, FBgn0050456, FBgn0050497, FBgn0053199, FBgn0058178, FBgn0082953, FBgn0086047, FBgn0086080, FBgn0086082, FBgn0259234, FBgn0259700, FBgn0259704, FBgn0259705, FBgn0259979, FBgn0260441, FBgn0261014, FBgn0261353, FBgn0261381, FBgn0262511, FBgn0263039, FBgn0263740,
FBgn0263755, FBgn0264751, FBgn0264816, FBgn0265180, FBgn0265182, FBgn0265191, FBgn0265193, FBgn0265434, FBgn0265988, FBgn0266421, FBgn0266441, FBgn0266452, FBgn0266526, FBgn0267912, FBgn0284250, FBgn0285962, fbl, Fbl6, fbp, Fbxo42, Fcp3C, Fdh, fdl, Fdx2, FeCH,
Fem-1, Fen1, FER, Fer1HCH, Fer2LCH, Fgop2, Fhos, Fib, Fibp, Fic, fidipidine, Fign, Fim, Fis1, Fit1, Fitm, Fkbp12, Fkbp14, Fkbp39, Fkbp59, fkh, fl(2)d, Flad1, flfl, fliI,
flw, Fmr1, fng, Fnta, fog, foi, fok, for, FoxK, foxo, Fpgs1, Fpps, fra, fray, frc, frj, Frl, frtz, fru, fry, fs(1)h, fs(1)K10, fs(1)N, fs(1)Yb, Fs(2)Ket,
fs(2)ltoPP43, fsd, Fsn, ftz-f1, fu, Fuca, FucT6, FucTB, Fur1, Fur2, fus, fwd, fwe, fy, fz, fz2, fz3, fz4, fzr, fzy, g, G9a, GABPI, Gadd45, Gale,
galectin, Galk, galla-1, galla-2, Galphai, Galphao, Galphaq, Galt, gammaTub37C, GAPcenA, Gapdh1, Gapdh2, Gar1, garz, GATAd, GatB, gb, gbb, Gbeta13F, Gbeta76C, Gbp1, Gbp2, Gbs-70E, Gbs-76A, GC1,
GCC185, gce, gcl, Gclc, Gclm, GCS2alpha, GCS2beta, Gdap2, Gdh, Gdi, Ge-1, GEFmeso, gek, geko, Gel, gem, Gem2, geminin, Gen, Gfat2, Gga, Ggamma1, Ggt-1, gig, GIIIspla2,
GILT1, GILT2, Gint3, Gip, Girdin, gish, Git, Gk2, gkt, GLaz, GlcAT-I, GlcAT-P, GlcAT-S, GlcT, glec, Glg1, Gli, GlnRS, glo, Glo1, glob1, Glos, GLS, GluProRS, Glut1,
Glut4EF, Glyat, Glyp, GlyRS, Glys, GM130, Gmap, Gmer, GMF, Gmppb, Gnf1, Gnpat, Gnpnat, Gnptab, goe, gol, Golgin104, Golgin245, Golgin97, Gos28, Got2, Gp150, Gp93, Gpat4, Gpdh1
